Transcription factor: TEAD2 (TEA domain transcription factor 2)
Species: Homo sapiens
Database: ChEA3, GTEx co-expression library
Content: the 300 genes whose expression follows the factor's most closely across GTEx samples

Co-expressed genes (300):
SCMH1, KANK2, RBPMS, LIMS2, CACNA1C, SRF, WWTR1, PARVA, PKIG, PHLDB2, EIPR1, TGFB1I1, ABL1, A4GALT, TEAD3, SYDE1, DCHS1, COL4A2, SLC12A4, TPM1, TRIOBP, FERMT2, LAMB2, BLOC1S2, PALLD,
EMILIN1, PDZRN3, RBPMS2, ILK, STON1, VCL, MYL6, ROR2, ITGA1, TTC28, PPP1R12B, TTC23, HAND2, RRAS, PGM5, INIP, SYDE2, SIX5, PCDHB15, DAPK3, MSRB3, LZTS2, ACTN1, GJC1, COL15A1,
REXO2, PPP1R12C, LPP, SMTN, MYO1C, MRGPRF, TCF7L1, CALD1, SPAST, DIP2B, TBC1D1, RNF187, HSPG2, EOGT, PLEKHO1, CCDC69, NFATC4, ITGA7, RYK, SORBS1, MYL9, JPH2, STK3, C8orf88, RAI2,
GPD2, PDE3A, SELENOM, TLN1, MXRA7, CD151, BAG2, SLC29A1, FCHO1, KCNJ8, MYOCD, MYLK, CBY1, TMEM109, BMPR1A, ANTXR2, ANO6, RAB39B, CCSAP, EHD2, C2CD2L, KCNMB1, TMEM9B, ATF4, MAF1,
ATP6V1A, DHX35, ATP6V0C, RNF170, CAVIN1, PTGFRN, SLMAP, ECSCR, AKT1, CCDC102A, TULP4, BRI3BP, GUCY1A1, CALCOCO2, TAOK3, FOXP1, ADAMTSL3, DORIP1, CTF1, PAFAH1B3, TUBB6, RBMS1, KIF7, OTUB1, ATP2B4,
FGFR1, HAND2-AS1, CRTC3, HOXB4, DENND2B, ACOT9, NEURL1B, DVL3, DMPK, FAM20C, AFAP1, AOC3, EFEMP2, MANEAL, VIPR2, EVA1C, DPYSL3, CNN1, HACD1, TSPAN18, PITHD1, CCDC50, MAMDC2, CDK5, TMEM255B,
PEX11B, HOXB2, SLC39A13, WIPF2, HDAC7, RDH14, COL4A1, ATP6V0A1, TES, STOM, DDX41, LMOD1, PHETA2, LATS2, GPR19, PRR7, PANX2, ANGPTL1, GPC4, ARHGAP10, DTD1, PLEKHG2, PTK2B, FOXF1, NRP2,
DNAJC5, EML1, IL33, SETD1B, SYNM, NIBAN1, PPP2R2C, ZBTB33, HOXB3, MYADM, PCDHB12, PRRT3, B3GNT4, PPP1R12A, MEIS1, SAPCD2, ZNF208, BAG4, ADH5, GOLPH3, GRK5, PTGIS, CEP112, CLIC4, CACNA1H,
PPFIA3, DCK, C1QTNF5, FENDRR, MAFK, COL4A2-AS1, HSF1, MAP2K4, ALDH5A1, HIF3A, TMEM200B, OPN1SW, EML2, GLIS2, SFXN1, KIAA0319, TRPM2, RTL8B, FBXL7, WDR1, TPD52, FBH1, S1PR3, MAP7D3, PLEKHB2,
CLCN3, PABPC4L, STX2, IFITM3, MYH11, TUSC1, RAB34, AP1S1, ZNF138, PRXL2C, CYFIP2, ADGRD1, RBMS2, FAM234B, OSMR, PRICKLE2, PCSK7, ARHGEF4, RASGRP1, MINDY4, PDLIM7, MICA, A2M-AS1, CCDC107, ATL3,
STX6, CDK5R1, PSTK, FNDC10, TSPAN5, SLC68A1, FOXRED2, HIPK3, TINAGL1, TNK2, RHOC, TTBK1, ZNF676, DNAJC7, CRISPLD2, BMP1, ARL6IP1, ARAP2, RUNDC3A, ASPHD2, GSK3B, KBTBD11, LANCL2, GDAP1, PSME3IP1,
LMTK3, CARMIL2, GOLGA7B, RASGEF1A, MAP3K20, PDE5A, KIFC2, PTTG1IP, TMEM33, UBE2Q2, METTL24, LRRC8D, GINM1, TGFBR2, ATP6V1B2, FSTL3, TSHZ3, VMA21, CSPG4, ESYT2, CAVIN2, SELENOI, ABHD17B, SNX9, DES
